# regulation of lamellipodium assembly

Organism: Sus scrofa
Source: Gene Ontology annotations
Aspect: biological process
Evidence codes: IBA biological aspect of ancestor; IEA electronic annotation

Any process that modulates the rate, frequency or extent of the formation of a lamellipodium, a thin sheetlike extension of the surface of a migrating cell.

Genes annotated directly (1):
- TWF2 (twinfilin actin binding protein 2): involved in, IBA

Genes annotated directly: involved in, IEA (5):
CDC42, DMTN, EPHA2, FER, WAS

Further genes annotated to more specific terms (14):
PIK3R1, BRK1, PLCE1, SLIT2, ARPC2, WNT1, RAC2, WASF2, NCKAP1, HRG, MSTN, AKIRIN1, AVIL, CYFIP1

Identifier: GO:0010591
Parent terms: is a regulation of plasma membrane bounded cell projection assembly; is a regulation of lamellipodium organization
Regulates: regulates lamellipodium assembly
Child terms with annotated genes: positive regulation of lamellipodium assembly (14); negative regulation of lamellipodium assembly (2)
